17597811-SuppTable7
Homo sapiens, Harmonizome dataset GeneSigDB Published Gene Signatures

Study: PMID:17597811
Link: http://genesigdb.org/genesigdb/signaturedetail.jsp?signatureId=17597811-SuppTable7
Set type: PubMedID
Association: gene-PubMedID associations by PubMedID of publication reporting gene signature
Measurement: association by data aggregation

Genes (492):
GAD1 PMAIP1 GTSE1 IDE FADS1 SLIT3 NEIL3 LPAR6 IQCE SIPA1L1 SIX6 LIMS1 SUN2 PI4KB IGF2BP2 RNU1-1 RERE NPR3 POU3F1 SPINK2 ATM PPP1R3A EMC9 NFATC1 SCRN1
PI4K2A RSRP1 ADAR OGFOD3 MRC1 ZXDC DST RAB11A WNK1 RAD51 PCSK6 TRAPPC3 IL15 VCP EHD1 PDLIM5 NHERF1 NCOA2 PES1 ARHGAP11A WHRN PSMA6 SLCO3A1 SNRK GDI2
ITGA5 ATP10A CEP135 GRHPR EPHA1 LUZP4 MAN2A2 FBXO28 MIR765 CS CSTF1 PLA2G4A TANK SMARCD3 NIPA2 DDR1-DT ORC6 QARS UBR2 SLC31A1 SLC15A2 RETREG1 HUS1 LRRN2 MEIS1
CHST7 UXT KYNU HSPB1 MLLT10 LEPROT TSPAN7 SEL1L3 ZBTB43 RUNX1T1 ZFR2 RARA LRP4 MYBPC3 PDGFD GUCY1B1 ARIH2 RETN AQP3 AQP4 DPEP2 CENPI SRGN DENND3 UGT2B15
CLSPN RAPSN H4C3 TBC1D17 AGBL5 YME1L1 NFE2 EDDM3A ZMYM2 BEX3 HEG1 ST3GAL4 PLCG1 EXOSC4 ACP2 H3C10 TMPRSS2 LDHA HOXA2 MSH3 SEPTIN8 ESYT1 ATP9A METAP2 ACLY
CLN8 COL4A5 BAX IFITM1 EXOSC7 TNFRSF25 MACIR PPARGC1A HOXB5 CD7 KCNQ1 CACNA2D1 LAMP5 HFE ITGAX GPR135 CREG1 TOP3A HOXB9 POLR2C ARL6IP4 DOCK9 CLXN PDE3A NBL1
FAM171A1 UTP11 SDS ERG28 SEMA5A DHFR ATF5 GK TCEAL9 SLC39A1 ELOC KATNB1 PPP1R8 TST RSRC1 MAP3K7 ABCG1 DZIP3 LGR4 ALK HOOK2 DSC1 HOXB6 GPM6B SLC46A3
LTBP4 EEF1D NDUFB8 DNAJB2 TCP10L3 CYB5R5 PIAS3 LAMA2 FKBP1B MT1P3 COL1A2 LDLR SRPK2 EPHB2 PIN4 RASSF7 MBNL2 DCUN1D4 TUFM RER1 TXNIP HSD17B4 EGFL6 PRLH TMPO
STAG2 MCHR1 TOP1 RPL28 TGS1 PBX3 TLK1 CD84 MAGEA9 SERPINF1 INSIG1 RTL8C TRIM38 HTRA1 SC5D PRPS1 MEF2A GUCA1B KCNE5 ZNF768 LAX1 GLUD2 PABPC4 HOXB2 XPC
WNT5A GPI HOXA4 ACO1 RWDD1 ADAM12 ARID3B CFLAR RBM5 NUP43 EPHX2 TMCO1 AAK1 CARM1 PTPN11 GHITM PSG9 ADCY7 DCK AK2 WWP1 GNAQ TVP23B MFAP3 APTX
RNASE2 FHOD3 CA7 PDE4D FXYD5 TRAF6 PDS5B FBXO42 FOXO3 GP5 RHEB MLNR MAP3K5 HOXA5 PTPN4 CARD9 CNOT4 WRAP73 PKN2 EMC1 GNA12 FRY NFE2L2 KIF3A BMPR1A
GOT1 PINK1 UBE2L3 UBE2K TIMM17A CTH CEP104 TRIM31 GABBR2 SOCS3 SPDL1 RNF130 RYR1 DGKD SH3BP2 PLSCR2 LHFPL6 CHRM5 SON MYH11 NFYC CCDC28A MAFG NCAM2 PRAME
HOXA10 TTC21B YWHAB PIP4K2C TMT1A PPM1F SCHIP1 DEFA4 ERP44 CNN2 KRT10 PLCB3 VOPP1 OSTF1 CDK2 DLEU2 ZNF322P1 PDE4B DGKG CDK5R1 CCDC15 TGFBR2 B4GALT4 ALX1 HSP90AA1
RAB4A CETN1 PPP1R16B NIPBL ZMYM5 GPR21 OAZ3 TRAF3IP3 SNX10 HLA-DQA1 GJB3 SPTBN2 HNRNPH3 NIT2 ARHGEF40 ZNF287 ARL4C TMEM14A PLEKHO1 PPP1R26 SCGB1D1 ARFIP1 HOXD4 COMMD4 ATRX
CHST5 ZNF135 HPCAL1 KIF22 RAD1 GP6 VAMP5 FEM1B CA12 KPNA4 HOXA3 CERS2 HMGB1 FGFR1 ZNF780A NCOA3 TFDP2 HOXC4 CRP FANCA ASRGL1 MTCL1 XPNPEP1 TRPM8 UNKL
TRPM4 TCF7 SSX4B ARPIN-AP3S2 SGCB CD200 MTX2 RTN2 FCER2 RNFT2 CHGB AHI1 AP5Z1 NPAT CD34 ST3GAL2 CNR1 NFATC2IP ABCG5 EIF3F TM2D3 FAM131A BCAT1 PCDHGC3 RLIM
GPR6 COL14A1 CSNK2A2 RAD50 FLAD1 COPS5 RYBP PAK1IP1 CAVIN2 KCNS3 BTN2A2 HOXB3 FHL1 INSL3 MRE11 ETFDH PDE2A CHMP2B DUSP5 POU6F1 RRP9 HMGN5 SPTAN1 FGL1 SSX2IP
CAPRIN2 CAT RAB38 PLCB4 MIR3187 MYO1C ZNF467 HOMER3 DDO IP6K1 HOXA7 DRG1 CACNA1I CAMKK2 KMT5B RBKS MPHOSPH8 TIMM23 PHB2 MAP4K1 MPHOSPH6 TERF2 RESF1 TJP2 GNRHR
PKNOX1 CTBP2 STX6 RBM25 PLEKHG3 TNC RGSL1 EML2 NEK7 CCL23 HSPG2 UGGT1 ST14 EIF3D RPL4 SH3GL1 PURA CAPN3 POLR1G SLC9A2 SOX13 ABHD2 TNS3 SERINC3 PRKAB1
SVIL PYGB CELF1 PLOD1 SH3GLB2 TMEM243 ABCD1 SP3 CPVL SELENOP SMC4 HGF GPR137B PDCD1 PDX1 SPG7 HOXA6
